monosaccharide metabolic process
Bos taurus, Gene Ontology annotations

The chemical reactions and pathways involving monosaccharides, the simplest carbohydrates. They are polyhydric alcohols containing either an aldehyde or a keto group and between three to ten or more carbon atoms. They form the constitutional repeating units of oligo- and polysaccharides.

Identifier: GO:0005996
Synonyms: monosaccharide metabolism
Parent terms: is a carbohydrate metabolic process; is a small molecule metabolic process
Child terms with annotated genes: hexose metabolic process (79); pentose metabolic process (13); L-ascorbic acid metabolic process (5); monosaccharide biosynthetic process (28); monosaccharide catabolic process (26)
Aspect: biological process
Evidence codes: IEA electronic annotation

Genes annotated directly (1):
- FUOM (fucose mutarotase): involved in, IEA

Further genes annotated to more specific terms (93):
ADIPOQ, ADPGK, AKR1A1, ALDOB, APOD, CBR2, CHST15, CRTC2, CRY1, DCXR, DHDH, ENO1, FBN1, FBN2, FBP1, FBP2, FGGY, FPGT, FUCA1, FUCA2, G6PC1, G6PC2, G6PC3, G6PD, GALE,
GALK1, GALK2, GALM, GALT, GAPDH, GAPDHS, GCK, GDPGP1, GLB1, GLB1L, GLB1L3, GOT1, GPD1, GPI, GSTO2, GULO, HK1, HK2, HK3, HKDC1, HSD17B14, INS, KCNQ1, KHK, LOC107132586,
LOC523503, LOC528518, LOC532207, LOC613282, LOC617301, LOC781835, LOC785216, LRP5, MAN2A1, MAN2A2, MAN2B1, MAN2C1, MDH2, MPI, NUDT5, OMA1, OTOG, OTOGL, PC, PCK1, PCK2, PFKL, PFKM, PFKP, PGAM1,
PGAM2, PGK1, PKM, PMM1, PMM2, PPARGC1A, RBKS, RGN, RPIA, SDS, SLC25A11, SLC25A13, SORD, SPSB1, TKFC, TPI1, UXS1, XYLB
